# Broad excitatory neuron, Neocortex

Organism: Homo sapiens
Source: CellMarker 2.0
Tissue: Neocortex
Condition: normal

Marker genes (1):
- NEUROD6 (neuronal differentiation 6): experiment (PMID 34616070)

Papers: An atlas of cortical arealization identifies dynamic molecular signatures. Nature 2021 (PMID 34616070)
